Organism: Mus musculus
Source: Alliance of Genome Resources disease annotations
Evidence codes: IEA electronic annotation

Associated genes (1):
- Tom1 (target of myb1 trafficking protein): implicated via orthology, IEA based on TOM1 (Hsa)

Disease: immunodeficiency 85
A primary immunodeficiency disease characterized by onset of atopic eczema and recurrent respiratory infections in the first decade of life that has material basis in heterozygous mutation in the TOM1 gene on chromosome 22q12.
Identifier: DOID:0061055
Synonyms: IMD85; immunodeficiency 85 and autoimmunity
Parent terms: is a autosomal dominant disease; is a autoimmune disease; is a primary immunodeficiency disease
